Organism: Homo sapiens
Source: Enrichr library Virus-Host PPI P-HIPSTer 2020
Set type: human proteins that interact, or are predicted to interact, with a virus or viral protein
Resource: http://phipster.org/

Genes (48):
ABL1, YWHAQ, VARS1, CBX5, YWHAG, BRCA1, NPM1, VCP, STAT1, PKM, EZR, YWHAH, CALR, YWHAE, BAG3, ELAVL1, ATM, CTNNB1, MSN, EP300, EVL, TRIB3, HSP90AB1, TERF2, FN1,
YWHAB, FASLG, LILRB1, TRAF2, GRB2, CSNK2A1, SRC, CD8A, TERF1, SQSTM1, TAP2, CUL3, ESR1, HSP90AA1, YWHAZ, APP, CUL1, STAT3, VCAM1, SFN, DIAPH1, SRPK2, TP53

Gene list: Norovirus Hu/GII.4/Ohio/7I/2012/USA full_polyprotein 1..1699
